# HERC5

Organism: Homo sapiens
Source: miEAA, miRTarBase mature

microRNAs (2):
hsa-miR-1-3p, hsa-miR-3529-3p
